Set: pathological gambling
Species: Homo sapiens
Database: Harmonizome dataset DISEASES Text-mining Gene-Disease Association Evidence Scores
Description: An impulse control disorder that involves the uncontrollable impulse to gamble, irrespective of the interference the behaviour has on the individual's life. (Human Disease Ontology, DOID_12399)
Set type: disease
Association: gene-disease associations from automated text-mining of biomedical literature
Measurement: association by text-mining

Genes (50):
- DRD2 (dopamine receptor D2)
- DRD4 (dopamine receptor D4)
- EHD2 (EH domain containing 2)
- DRD1 (dopamine receptor D1)
- DRD3 (dopamine receptor D3)
- ALDH18A1 (aldehyde dehydrogenase 18 family member A1)
- SLC6A3 (solute carrier family 6 member 3)
- FZD10 (frizzled class receptor 10)
- IFI44L (interferon induced protein 44 like)
- PPP4C (protein phosphatase 4 catalytic subunit)
- MT1X (metallothionein 1X)
- FAIM2 (Fas apoptotic inhibitory molecule 2)
- GRIN1 (glutamate ionotropic receptor NMDA type subunit 1)
- MAOA (monoamine oxidase A)
- ADRA2C (adrenoceptor alpha 2C)
- SLC6A4 (solute carrier family 6 member 4)
- LRG1 (leucine rich alpha-2-glycoprotein 1)
- ANKK1 (ankyrin repeat and kinase domain containing 1)
- HTR1B (5-hydroxytryptamine receptor 1B)
- MAOB (monoamine oxidase B)
- DRD5 (dopamine receptor D5)
- GOLPH3 (golgi phosphoprotein 3)
- ABCB6 (ATP binding cassette subfamily B member 6 (LAN blood group))
- PPT1 (palmitoyl-protein thioesterase 1)
- COMT (catechol-O-methyltransferase)
- PTK7 (protein tyrosine kinase 7 (inactive))
- SNRPD1 (small nuclear ribonucleoprotein D1 polypeptide)
- LPP (LIM domain containing preferred translocation partner in lipoma)
- HTR2A (5-hydroxytryptamine receptor 2A)
- SH3BP5 (SH3 domain binding protein 5)
- VLDLR (very low density lipoprotein receptor)
- MBNL1 (muscleblind like splicing regulator 1)
- SDF4 (stromal cell derived factor 4)
- GAL (galanin and GMAP prepropeptide)
- BDNF (brain derived neurotrophic factor)
- HTR1A (5-hydroxytryptamine receptor 1A)
- DBH (dopamine beta-hydroxylase)
- CYP2C19 (cytochrome P450 family 2 subfamily C member 19)
- NAGS (N-acetylglutamate synthase)
- ADAMTS2 (ADAM metallopeptidase with thrombospondin type 1 motif 2)
- CYP1A2 (cytochrome P450 family 1 subfamily A member 2)
- CAMP (cathelicidin antimicrobial peptide)
- FLNA (filamin A)
- CBS (cystathionine beta-synthase)
- IDH1 (isocitrate dehydrogenase (NADP(+)) 1)
- PPY (pancreatic polypeptide)
- GGT2P (gamma-glutamyltransferase 2, pseudogene)
- IRX2-DT (IRX2 divergent transcript)
- SST (somatostatin)
- AMH (anti-Mullerian hormone)
